Organism: Homo sapiens
Source: Probes & Drugs

Targets (4):
- KLKB1 (kallikrein B1): biochemical pActivity 5.3
- F2 (coagulation factor II, thrombin): biochemical pActivity 8.7
- F10 (coagulation factor X): biochemical pActivity 8.7
- PLAT (plasminogen activator, tissue type): biochemical pActivity 5.3

Compound: PD005454
